# Mirror-image polydactyly ORPHA:498494

Organism: Homo sapiens
Source: Enrichr library Orphanet Augmented 2021
Set type: genes associated with a disease
Resource: http://www.orphadata.org/

Genes (101):
ALDH3A1, ARHGEF16, AURKA, BAIAP2L1, BIRC5, C1orf53, CARD10, CCNB1, CCNO, CDC20, CDK1, CEP55, CHMP4C, CLDN4, CYSRT1, DEPDC1, DLX2, DNAAF3, DYNC2I2, ECT2, EI24, FERMT1, FOXA1, GPRC5A, GTF2IRD1,
HOXA11, HOXA13, HOXC10, HOXC11, HOXC13, HOXC6, HOXC8, HOXC9, IQGAP3, JPT2, KAZALD1, KIF20A, KLF5, KRT15, KRT18, KRT8, KRT80, LRRC59, LRRC8E, MCIDAS, MELK, MISP, MNX1, MOCOS, NBEAP3,
NEK2, NQO1, NR2F2, OSR2, PACSIN3, PAK4, PAX9, PBK, PHLDA2, PITX1, PKP3, PLEKHH3, PLK1, PPIC, PSCA, PYCR1, RAET1G, RAET1L, RHOV, RUVBL2, S100A2, SACK1D, SAPCD2, SDC1, SERPINB5,
SFN, SIX1, SIX2, SIX4, SLC1A5, SLC25A10, SLC4A11, SP6, SPR, TBX1, TEAD3, TEAD4, TFAP2A, TFAP2C, TK1, TLCD1, TMEM184A, TMEM54, TPX2, TRIM16, TRIM29, TRIP13, TUBA1C, TUBB4B, WNT7B,
ZBTB45P2
